Gallstones
Homo sapiens, Rat Genome Database disease ontology annotations

Solid crystalline precipitates in the BILIARY TRACT, usually formed in the GALLBLADDER, resulting in the condition of CHOLELITHIASIS. Gallstones, derived from the BILE, consist mainly of calcium, cholesterol, or bilirubin.

Identifier: DOID:9006113
Synonyms: Biliary Calculi; Biliary Calculi, Common Bile Duct; Common Bile Duct Calculi; Common Bile Duct Gall Stones; Common Bile Duct Gallstones; Gall Stone
Parent terms: is a cholelithiasis; is a cholecystolithiasis; is a Calculi
Child terms with annotated genes: Gallbladder Disease 1 (2)
Evidence codes: EXP inferred from experiment; IAGP association of genotype and phenotype; IEP expression pattern

Genes annotated directly (6):
- SMAD4 (SMAD family member 4): IEP PMID:16917866
- CCK (cholecystokinin): EXP from CTD PMID:1631261
- UGT1A1 (UDP glucuronosyltransferase family 1 member A1): susceptibility, IAGP PMID:14555305; IAGP PMID:15388579
- ABCG8 (ATP binding cassette subfamily G member 8): EXP from CTD PMID:17632509
- HMGCR (3-hydroxy-3-methylglutaryl-CoA reductase): EXP from CTD PMID:7461467
- GNAS (GNAS complex locus): EXP from CTD PMID:21823526

Further genes annotated to more specific terms (2):
- ABCB4 (ATP binding cassette subfamily B member 4)
- POT1 (protection of telomeres 1)
